Organism: Homo sapiens
Source: Enrichr library Azimuth 2023
Set type: marker genes of a cell type
Resource: https://azimuth.hubmapconsortium.org/

Genes (9):
CST3, AIF1, C1QA, S100A9, LST1, S100A8, HLA-DRA, TYROBP, LYZ

Set: Liver-L1-Myeloid
